# nuclear type mitochondrial complex I deficiency 21

Organism: Xenopus laevis
Source: Alliance of Genome Resources disease annotations
Evidence codes: IEA electronic annotation

A nuclear type mitochondrial complex I deficiency that has material basis in homozygous or compound heterozygous mutation in the NUBPL gene on chromosome 14q12.

Associated genes (1):
- nubpl.L (nucleotide binding protein-like L homeolog): implicated via orthology, IEA based on NUBPL (Hsa)

Identifier: DOID:0112088
Synonyms: MC1DN21; NUBPL-RELATED CONDITION
Parent terms: is a autosomal recessive disease; is a nuclear type mitochondrial complex I deficiency
